Disease: hypotrichosis-lymphedema-telangiectasia syndrome
Species: Rattus norvegicus
Database: Rat Genome Database disease ontology annotations
Description: A syndrome characterized by onset at birth or early childhood of progressive hypotrichosis, lymphedema, and telangiectasia that has material basis in homozygous or compound heterozygous mutation in the SOX18 gene on chromosome 20q13.33.
Identifier: DOID:0111361
Synonyms: HLTS
Parent terms: is a autosomal recessive disease; is a telangiectasis; is a syndrome; is a hypotrichosis; is a lymphedema
Child terms with annotated genes: hypotrichosis-lymphedema-telangiectasia-renal defect syndrome (1)
Evidence codes: ISO sequence orthology

Genes annotated directly (1):
- Sox18 (SRY-box transcription factor 18): ISO from CTD; ISO from OMIM; ISO from ClinVar PMID:12740761; 1 more
